Organism: Rattus norvegicus
Source: Gene Ontology annotations
Aspect: cellular component
Evidence codes: IBA biological aspect of ancestor; IEA electronic annotation; ISO sequence orthology

Genes annotated directly (2):
- Naa20: part of, IEA; ISO
- Naa25: part of, IBA; ISO

GO term: NatB complex
A conserved complex that catalyzes the transfer of an acetyl group to the N-terminal residue of a protein acceptor molecule that has a Met-Glu, Met-Asp, Met-Asn, or Met-Met N-terminus. In Saccharomyces the complex includes Nat3p and Mdm20p.
Identifier: GO:0031416
Synonyms: N-terminal acetyltransferase B complex
Parent terms: is a N-terminal protein acetyltransferase complex
